abnormal turbinate morphology
Mus musculus, Mouse Genome Informatics, Mammalian Phenotype annotations of single-gene genotypes

any structural anomaly of the small curved bones that extends horizontally along the lateral wall of the nasal passage

Identifier: MP:0002244
Synonyms: abnormal nasal concha morphology; abnormal turbinates morphology
Parent terms: is a abnormal nose morphology; is a abnormal viscerocranium morphology
Child terms with annotated genes: turbinate hypoplasia (3); absent turbinates (3); abnormal ethmoturbinate morphology (2)

Genes whose perturbation gives this phenotype (5):
- Akr1a1 (aldo-keto reductase family 1, member A1): Akr1a1<Gt(OST222400)Lex>/Akr1a1<Gt(OST222400)Lex> PMID:20410296
- Cplane1 (ciliogenesis and planar polarity effector 1): Cplane1<b2b012Clo>/Cplane1<b2b012Clo> PMID:25877302
- Zeb1 (zinc finger E-box binding homeobox 1): Zeb1<Tw>/Zeb1<Tw> PMID:10669096; Zeb1<Tw>/Zeb1<Tw> PMID:11776395
- Col1a1 (collagen, type I, alpha 1): Col1a1<tm1.1Jcm>/Col1a1<+> PMID:10608859
- E2f4 (E2F transcription factor 4): E2f4<tm1Lees>/E2f4<tm1Lees> PMID:10983976

Further genes annotated to more specific terms (6):
Aldh1a3 Dlx5 Gsc Prkra Six1 Tcof1
